# MYC (part 1 of 4)

Organism: Homo sapiens
Source: Harmonizome dataset ENCODE Transcription Factor Targets
Set type: transcription factor
Association: target gene-transcription factor associations by binding of transcription factor near transcription start site of gene
Measurement: transcription factor DNA-binding by ChIP-seq

v-myc avian myelocytomatosis viral oncogene homolog. The protein encoded by this gene is a multifunctional, nuclear phosphoprotein that plays a role in cell cycle progression, apoptosis and cellular transformation. It functions as a transcription factor that regulates transcription of specific target genes. Mutations, overexpression, rearrangement and translocation of this gene have been associated with a variety of hematopoietic tumors, leukemias and lymphomas, including Burkitt lymphoma. There is evidence to show that alternative translation initiations from an upstream, in-frame non-AUG (CUG) and a downstream AUG start site result in the production of two isoforms with distinct N-termini. The synthesis of non-AUG initiated protein is suppressed in Burkitt's lymphomas, suggesting its importance in the normal function of this gene. [provided by RefSeq, Jul 2008] (NCBI Entrez Gene Database, 4609)

Genes (10931):
CHCHD1, IFIT5, BIN3, IMP3, KDELR3, HIVEP1, C2CD4A, LOC100507140, FOXL1, IL1A, HPCA, CTPS2, NME7, CHD4, PUM3, ELFN2, BRICD5, EIF3H, TEKTL1, CDAN1, ICAM3, ISM2, HVCN1, APOL6, HNRNPA1,
FAM241A, EPHA3, JCAD, COL11A1, CCR4, MIMT1, ZNF473CR, DET1, MIR4766, GBP6, EIF4A1, ARMCX6, MIR548C, LIPT1, MIR345, KLHL35, LOC645166, MAP3K8, HSF2BP, CD247, DDX47, FOXN3, GMPS, CST9, MAGEC1,
HS3ST3B1, MIR155HG, FCSK, LOC283710, LOC286367, GRB10, GTF2IRD2B, FBXL16, ADCY9, NFKB1, LZTFL1, IRF1, KLRF2, MAGED1, ACTL6B, LIMS2, MRPL2, LOC154761, GABARAPL1, BCO2, CYTH2, MMADHC, NDUFS5, MNT, HRC,
BRWD1, C15orf40, ENTREP3, GYPE, IRF6, FKBP15, LHPP, ANTKMT, EED, PLPPR3, MSLNL, HRCT1, ERC2-IT1, MT1H, KCTD19, C11orf96, FIP1L1, FAM234B, IKBKB, MIR920, GNA13, CAMK2G, MIR148B, LOC200772, PSMA3-AS1,
CLCN2, NINJ1, LINC00029, DGKG, APOBEC1, ARL6IP6, FLRT3, ASF1B, HEMGN, NDUFB9, GMPR2, FLJ21408, MIR25, CD300LB, CIMIP5, ADORA2B, MALSU1, KIAA1549, BUB3, KIF5A, AKR1B1, KRTAP20-4, DCUN1D4, LBX1, CELF5,
MIR3190, FKBP7, C20orf203, HLA-DRA, MIR204, MIR3155A, ATP7A, GPX1, SACK1C, MAST1, BABAM1, NAB1, CHMP5, FOSB, ARHGAP19, NKX3-1, GEMIN5, MIR762, MIR4716, C2orf76, LYZL2, MIR3124, ANKRD39, C2CD5, HFE,
DEDD, ABCB10, LOC728175, ACTG1, LOC400794, ALG3, DNAJC25-GNG10, MIR1470, GABRE, AHR, DNAJC12, ABCB7, C3orf49, IQCF2, COX18, DSEL, MRPL27, ECHDC1, FBXW7, HDAC1, ESCO1, MIR320C1, MS4A1, C11orf21, IFITM3,
LCLAT1, NIPSNAP3A, LINC00612, IQCE, CYP2J2, CABS1, LAMTOR4, EPHX2, CDK13, DMGDH, FBP1, MECP2, CCL25, GPHA2, H2AC16, FLJ45513, H1-4, AIMP1, ARHGEF3, LINC01558, BAG3, MESP1, MIR1257, MRPS15, CR1,
LOC100507217, CYP2U1, NOC4L, AGXT, NLRP14, ESYT1, CIDECP1, IP6K2, LSMEM1, CCM2, LAIR1, CMTM8, CLGN, LETM1, MNAT1, LOC643406, LARP4, MCRS1, FNBP1L, BTNL10P, BAG2, CPEB1, ANG, NRROS, CYREN,
CHKA, ARMH3, KCND1, MTMR9LP, HSD17B7, ATP5MG, MGST1, HDAC11, MAPK9, BAIAP2L2, MCMBP, FBXL20, AGBL2, CDKN2AIP, NDEL1, FOXN1, LOC440117, MMS19, MIR4633, NDUFC1, HOXC13, ADTRP, MAP2, CAP1, CFL1,
ATP6V1C2, C3orf52, CDH5, NEK8, IL32, ADCY3, DRD4, COMMD10, EVI2B, ABCF3, IGF2BP1, GPR161, BACE1-AS, CRACR2B, EMX2, KRT6B, FGF7P6, LY6S-AS1, CDH7, MAP1LC3B, ASTL, CDCA2, HCAR3, DSE, DNAJC24,
NEIL3, MATN2, ATRNL1, HEPACAM, CD40, KMT2B, GARIN1A, IQCF5, ANKRD26, LINC00862, IL3RA, C12orf56, ADGRE3, KRTAP9-8, HTR7P1, FAM170B, LMO4, MIR1250, MEGF10, CILP, NLRP12, GPR82, LCN1, MED26, HOXD13,
NSA2, KBTBD2, HUWE1, GJC3, FAM86HP, IPO7, CSE1L, LINC02872, CCL20, GYG2P1, HHEX, CTSL3P, HES4, FXYD2, ELMO2, DNAH5, DEGS2, EXOSC1, CNOT6L, BZW2, ICE2, DLEU2, ACBD6, HLA-E, FBXW5,
FAM76A, MRPL12, KIFAP3, MRPL55, GIGYF1, ANKH, CD86, LIG3, CATSPER1, GTF2E1, MCF2L2, ASXL3, GPR141, CATSPER2P1, ALDH16A1, NDUFB5, CBX6, MYH11, LINC01194, LOC100130992, IFNAR2, CEP97, MIR144, GABPB2, C3orf36,
BRDT, GPR180, ALOX15B, HBP1, ADCK5, LPP-AS2, NOVA2, MIR614, GRB14, EXOC3, COL8A2, MIR769, LARP4B, LOC728730, AFDN-DT, KCNK10, CELSR3, LOC100505715, CHID1, LOC441601, CEP41, MGLL, LMTK3, NDUFA1, HNRNPC,
GATAD1, ATXN8OS, ATXN1, DHRS4L2, KAAG1, AGFG1, NAA60, MTRNR2L3, KRI1, CTSZ, EEF1D, MMP14, MT1E, MICAL1, ANO2, INPP5A, MEGF6, DEFB135, INTS4, COL5A1, CTXN2, APOC4, ANKS1B, FRAS1, CPNE2,
GSTT4, EML2, CCDC116, BPIFB2, ASCC3, AP1G2, MACROH2A1, DHX32, ARL4D, BOD1L2, COL8A1, CCNQ, HAVCR2, CFAP276, EIF4EBP2, EEIG2, NAT8B, MTHFSD, ITGB2, MIR3662, LOC646762, MIR1260B, ARSI, DMRTA1, ACOT8,
SPMAP1, ABCA11P, DDX59, CYP2D7, LOC653712, COX6A1, H2BC8, CDH22, CFAP57, LINC00184, GGCX, TMEM132E-DT, FLYWCH1, PZP2P, METTL26, AP4B1, ANKRD10, KCNQ5, MIR379, HDAC8, FIGN, CTSF, CNMD, CYP3A43, ARHGAP10,
ANKRD20A3P, AVPR2, E2F6, NDFIP1, MIR1181, CHTF18, MRPL47, AURKAIP1, JADE1, C2orf66, GTF3C3, NACA, FAS, FAM114A1, BAGE5, CIMIP1, LINC00520, CEP164, B3GALT5-AS1, EMC7, MITF, ADNP2, LINC00574, H2BC9, ATP1B2,
DNAH6, BMP2K, ACADSB, MDH1B, CLEC2B, ASPM, NFE2L1, CD1D, CEACAM20, ESRRA, COL20A1, GNA15, VXN, BRSK1, HCFC2, SPEM2, NOD1, GPAT3, LSM12, DIS3L, LINC00327, EXOC3-AS1, DMTF1, HUNK, CCDC22,
CPSF4, KLHL40, CARD11, KLF14, ATP6V0C, CHSY3, FIS1, FZD6, AMPD2, DNAJC30, KRTAP4-5, MADCAM1, HBG2, NOVA1, ABHD5, ALG13, FAM131C, DHRS7, LRRC8B, LRRC61, CCDC157, GPR17, ACAP2, F2RL3, EML6,
GRIK3, LOC100270746, DMRT2, KLRF1, CTSS, GTPBP10, SVBP, CD93, LIN52, AK3, EIF4A2, CTTNBP2NL, LOC220729, GUSBP1, FLOT1, MIR4522, LOC202181, CGB7, DGKI, NNAT, MAP3K14, EXT2, TEX55, KLF8, LOC728554,
GPR150, EDC3, GPANK1, LSM2, KDM1A, MIR320B2, GAP43, LOC100630918, KIF5B, LMLN, TSPOAP1, MIR3684, NMI, ASIC3, MIR1236, JKAMP, AQP4-AS1, NAAA, MIR4666A, MIR4435-1, CCNB2, MIR4717, CAP2, CD53, CORO2B,
LNX2, GPSM1, MCM5, GLYATL1, CTBS, MED16, GRPEL1, WASHC3, CT45A1, LOC283856, MUM1, GTF2A1L, INPP5E, ARRB1, HEATR4, C6orf141, CFP, LMAN2, STPG3, DNAJC9-AS1, MASTL, HOMER1, FCRLB, LY6G6F, ILDR2,
HMGCS2, AGPAT1, DNAJC15, AGO2, FAM185A, CLIC4, NT5M, HIPK1, AGK, CEP126, CCDC83, GGA1, NEK3, LOC100129216, IRAK3, MIR937, NKX2-6, NDUFS1, H6PD, GPR101, GLS2, ANAPC1, HACL2, LINC00518, CLSTN3,
MIR744, MDN1, CDHR3, MS4A5, AIP, FAM219A, DCBLD1, LGALSL, MALL, GDAP1, NOP53, ARID5A, C5orf34, ATP4A, MYL5, CCT8L2, ERAS, GPR62, IL17C, KDF1, FAM156A, NEGR1, NDUFA5, CDKL5, CARD19,
MPZL2, NELFA, CKAP4, LOC153684, ARHGAP19-SLIT1, DDHD1, MAP1A, DKFZP434A062, CCDC85B, MIR3664, MIR196B, TMEM121B, DPY19L2P2, NOX1, FLJ42393, C15orf61, MUC5B, EPHB2, FANCC, NTSR2, ADGRF4, DMPK, C11orf24, BRI3, INO80D,
CLC, ACP3, HECTD1, LDB3, DDX11, MIR4801, MIR4462, FLJ45079, AKAP17A, MIR3128, POGLUT2, FOXRED1, GPATCH4, MIR4492, FKBP10, CASP6, CTDSP1, KRTCAP2, CRYM, NIPBL, DCLK3, MTA1, MEIS1, DENND6A, NFXL1,
LIPH, ATF7, FAM220A, NKAPP1, CATSPERG, DYNLRB2, IL22RA1, CAMTA2, AGO3, DIPK2A, EPHB4, IVNS1ABP, LOC648691, KLHL42, MAPK8, EIF2AK2, ABCA13, INSL4, NOBOX, EMP3, IL10RA, NTMT1, DENND6B, ATP11C, ADAMTS14,
CD72, APC, FEM1C, LOC100130691, FLVCR2, FLJ42351, MIR4457, NCAPH2, IFNAR1, AGR2, GJB3, NFYB, HJV, KRTAP10-8, GDNF, MIR124-1, NDUFV1, DARS2, GMCL2, MICALL1, ATP1B1, CXCL10, NTN3, C12orf43, FAM124B,
LMNTD2, CASP8AP2, MIR4712, GTF2A1, ATP13A3, EFNA5, HYI, SLF2, LCA5, HMGN2, ANXA3, COPS2, ACSS2, BMPR1A, BAGE3, MMUT, MINDY3, LRRCC1, DUSP7, ERICH6B, MCM8, DYNC1LI1, IL27, JAKMIP1, EIF5A,
DLGAP1, MIR4634, HOXB9, MAFK, HPCAL4, DNPH1, DGAT2L6, CCNB1, FNBP1, CSKMT, LOC100506178, ATOX1, ILDR1, KLF2, SLF1, CFAP95, FAM138D, FBLN1, MIR549A, ODAD2, CXCL2, HS3ST1, DIABLO, ADAM32, CHRNA4,
IRF3, ATXN10, ADAMTS8, CHST14, DDX11L2, MIR1284, HNRNPA2B1, ESPN, DSN1, GALNT1, MNS1, HIBCH, ADGRL4, C1QC, LORICRIN, FBRSL1, HCAR2, MIOX, IPMK, AKAP13, CCDC107, TMEM94, SOFU1, CSNK1G1, EEF2K,
EFHB, KBTBD3, ANKS4B, GADD45GIP1, MATR3, ALX4, CFAP119, ALAS1, CZIB, DPP3, CPT1A, API5, MRPL10, FAM91A1, LOC100128076, YJU2, HEATR3, CD82, DAZAP1, MCIDAS, CCDC191, GOLGB1, MBNL1, MANEAL, FKTN,
CD22, ASB14, RACK1, NSUN3, CELF4, MIR4737, FUT4, FAM163B, EFCAB6, IGFN1, GIGYF2, FIBIN, CDK5, CCDC7, CFAP107, IL22RA2, LRPPRC, KRT24, NMUR2, FZD10, COL26A1, MIR148A, NR2F1, CENPF, FAM199X,
MYBPHL, ADIPOR2, CPAP, ACTL10, EMC2, DARS1, CRY1, GRAMD4, KHDRBS3, ASPHD2, DGCR2, MS4A13, GRTP1, IDO2, NKX2-1, HOMER3, DDX56, MPZL1, BCAS4, CPPED1, GSX1, KLK6, G3BP2, MYH10, KPRP,
CAND1, FNDC1, KCTD14, MIR4736, INTS1, ASIC1, IL20RA, IARS2, DNPEP, LGALS8-AS1, KLF10, DIO3, D2HGDH, DENND5A, MRPL45P2, JUNB, ABHD18, FLJ22184, MED12, CLDN25, LOC401052, ABRAXAS1, CYFIP1, EIF2S3, CRIM1,
MACROD1, GLS, ACER1, ATP11A, GNG3, CNPY4, CHI3L1, KLHL30, GALR1, MAML2, MAPK8IP3, MYCN, ANGEL1, MAP2K1, FRMD5, NHP2, KMT2C, CAV2, CCNG2, EFCAB7, HBS1L, KLHL20, CCND3, IGDCC3, HTRA4,
AGPAT2, GALNT2, MIR4466, GRAPL, LOC100131655, NTRK2, FGD1, ACOT9, MAD1L1, ATG4A, LOC100129518, FAM53A, KLLN, ALX1, H2BC5, MIR618, MIR182, GAK, ADARB1, GUCY1A2, NCOA2, BIRC7, GIMAP6, DNAAF1, CIC,
KCTD4, DRC9, CES1P1, EIF2B3, CHD6, CBR4, BIN1, CAPNS2, LINC01600, LGALS16, CTCFL, MOBP, ITIH2, LNP1, FITM1, AP5B1, ARID3A, APOC4-APOC2, GABRG2, KRT79, ACTN3, LOC646999, ATRX, MIR4515, LPAR5,
FMNL3, CPS1-IT1, GPR107, CERT1, ATP6V1E1, CHAC2, NIM1K, H2AZ2, CDC42EP1, KLHL24, CTSC, KDM6B, ATAD5, FLJ42102, GNPTG, KRT7, BRAF, CARMIL3, NADSYN1, INF2, KGD4, FKSG29, IL19, DNAJB8, MIR4253,
DND1, ANK3, FABP5, HDGFL2, ABHD3, FHL1, ANKRD36B, LOC100506585, CSMD3, EPAS1, MIR1293, FAM111A, H2BC3, CRTAC1, MFSD6L, FLII, MTM1, FRMD3, GALNT4, HS2ST1, GPCPD1, LOC100505767, C1D, AZGP1P1, AP5M1,
FSTL4, MARK1, INHBA, CHERP, LOC100422737, LGALS7B, COG1, FUT8, NLE1, CCN2, ADRA1B, NDE1, AMER3, EME2, EYA2, CHPF2, IGSF9, ARL6IP1, AKT1, LOC389332, EFCAB12, CHD1L, GBP3, ASL, LOC90834,
CAMSAP2, IFT27, MCC, CNN2, FLJ42627, CDPF1, FMO9P, B3GLCT, MRGPRG-AS1, ICAM4, MAMSTR, E2F7, CCDC71, CHIA, INPP5F, ABI3, KPNA3, ARFRP1, ECEL1, NR1H2, IQGAP1, CMTM2, NUDT11, GJB2, KCNH7,
MRPS16, CXorf49, CNR2, FERMT2, DLG4, H2AC1, MAP6D1, BCL2L10, NPC1L1, C7orf57, C22orf23, CCT7, AP1M2, ACAA2, NADK2, MIR4779, GZF1, MIR611, LRRC71, GTPBP3, KCTD18, CLMP, FLJ44511, BEST2, HADHB,
TIMM29, CCDC88C, ATP8B5P, MIR3120, H3C8, BMP8B, AP3B2, MIR759, NT5E, LRP12, FOXD1, GDI2, ALMS1P1, ARMCX5-GPRASP2, C4BPB, FANCM, MIR505, LAMP1, GIPC2, CDC40, DCTN3, MKKS, CSK, ESYT3, KRT6A,
CYP2D6, MED12L, PCLAF, IFT88, B3GALT4, MIR3689A, ESR2, MIR3175, MIR3666, KAT6A, ARMCX3, ALS2CL, ETS2, MAL2, ATP7B, ATP2A2, LINC02210, ACER3, EOLA1, LCE3D, MAGEF1, ASAP1, DESI1, NKX2-8, HPS5,
NOL3, HCST, MIR497, CNOT6, FAM53C, CYFIP2, MIR425, ALKBH5, CHST4, LILRP2, ATAD3A, KCNMB3, BRS3, B9D2, AP1G1, LGR5, FBXO10, CYP11A1, FLT3LG, SPATA31G1, LMCD1, KMT2E, LOC100506023, DIRAS2, GEMIN2,
GPR183, EMD, COQ8A, BCORP1, MIR3138, MKRN7P, MIR210, MTCH1, MLPH, HSPB2-C11orf52, MRPS22, ARID1A, NDUFB1, DENND10, MRPL22, HPSE, FGD5, MIR4777, CCDC121, GPR142, GTF2H5, HDIP1, CPEB2, RNF32-DT, RMC1,
CRYBB1, CAT, KCNJ5, CNBP, GAS6, CITED1, H3C15, NENF, IKZF2, GSTP1, BASP1, CD83, CCRL2, TMEM273, HTRA1, LTBP4, CRYBA2, APOBEC3C, PIERCE1, NCOR1, DUS2, AIM2, COMT, E2F3, CCT6A,
CDK1, MIR3131, MIR185, BPGM, FFAR3, MRPS21, IL26, ELMOD2, NOLC1, CSPG5, AMIGO2, LOC100507600, NDNF, CD5, CXCL9, DOC2B, ITGB8, BOP1, CCDC92, LOC100131289, CPB1, LOC284950, KIF12, MINPP1, MYBL2,
TAFA4, CYB5B, CD99P1, GBP1, FAM86EP, CLEC10A, ATP5MC2, CIRBP-AS1, HSPA9, HTRA2, C10orf88, KDM7A, GPR18, ATF2, HEATR6, CITED4, NDST2, KIAA0825, ABO, MIR942, EXOSC7, CERS4, FCHSD1, KEAP1, SHTN1,
ITPKB, ADAM9, ANKRD18DP, FAM43A, CMYA5, FUNDC2, MIR210HG, NUCB1, CCNF, CLEC3B, CEP295, H2BW4P, PHETA1, FIGLA, KLRC4, MTDH, HSD17B14, CBY3, CRSP8P, H1-1, KCNAB3, ASCL1, MTERF1, LARGE1, CPEB3,
LINC00028, ARHGEF40, GFRA1, NCCRP1, ALS2, ISG20L2, CXorf49B, LEF1, METTL4, BGN, MIR181B2, ATXN1L, MTRNR2L1, KIAA1191, GOLT1A, LRRC25, CA8, NLRC4, KRTAP13-1, CMTM4, CLDN6, FAM86B1, MRPL4, KCNA1, CDHR2,
ACP5, HLF, ARFGAP3, FOXK2, FLG, MIR130B, MIR647, EXOC2, LOC375196, CAMK1D, ATG16L2, LINC00200, LOC284648, MXRA7, KDM2B, DAND5, KLHL25, MIR3074, MMP25, MIR4734, LSMEM2, H3-4, CAMLG, LRRC3C, CCDC86,
IFT43, JMJD4, KIAA1671, DEFB4B, LHX4, C12orf76, ING3, DMRTC2, GDF5, DEFB103A, FSCN1, AK7, COG6, MAT1A, KIR3DL1, FPGT-TNNI3K, LY6E-DT, DCAF6, CCNE2, LCE2A, MAPKAPK5, LOC494127, KHDRBS2, MIR941-3, GALNT3,
GTF2H3, KANSL2, FKBP3, LMOD3, HIF1A, LAMB1, CYRIA, C11orf87, NT5C3B, NPTN, ELAVL3, EPS8L1, MISO1, BNIP1, LENG1, GYG1, DENND1B, CIP2A, ACAT2, EIF1AD, C5orf52, C11orf91, FOXC2, IRF2BPL, COL23A1,
EMC4, ARSD, KLK10, MIR503, MRPL57, LINC03124, CD79B, CDH4, MTUS1, KCNA6, NEO1, B3GALNT2, MIR26A2, IMMP2L, CHIC1, GRHL1, CD2BP2, NRGN, ETV5, CARTPT, LRRC41, FBXW9, LCN2, MIR577, GRM3,
HOXB13, NBEAL1, DNASE1, H4C11, ALG6, MIR758, IFI27L2, DDIT3, INCA1, SPMIP3, BASP1-AS1, LOC649330, CSNK1G2, AGPAT4-IT1, GOLT1B, FAM32A, CRISPLD1, CXCL5, LCE1E, ATF6B, PEAK3, ABHD12, HOXD11, DSCAM-AS1, IL6R,
CNRIP1, CDK7, ACAP3, ATM, CCSER1, NSUN5, LOC653486, LARP6, KRTAP12-3, BRIX1, CIMIP2A, CENPO, LRRC4, DAPP1, MIGA2, H4C14, CARS1, GABPB1-IT1, CDCA8, ESM1, LOC729603, RAB5IF, MIR3147, ETFRF1, ALDH18A1,
MIR496, HAR1A, LOC284023, LOC100652770, DIP2A, LRRC14, HRG, IL11, BORCS5, CORO1C, LOC442497, GALR2, MIR4258, ABLIM1, ACOT7, ANGPTL8, IGFBP2, LOC341056, MIF4GD, MIR203B, MIR4701, LINC00163, CATIP, CPD, MIR4720,
ENO3, LIPA, CDK5RAP1, DIO1, NRN1, LRRC27, LDLR, MISP, DTD2, EIF2B5, CD300A, AMD1, FASTKD3, MED31, FCN1, MIR4700, CALCB, NFYC, CEACAM5, MIR609, DHRS11, FOXP4, GNAZ, GSTT1, JSRP1,
GCOM1, ARHGEF18, CACNG2, EP300, KLHDC7A, MYOM2, KIRREL3-AS3, HELT, FCRL1, C5AR1, DPP7, EPM2AIP1, ATP5MJ, ADAR, MT1B, ARHGDIA, C1QL4, GAS5, DYRK3, GJA10, CFD, BBS2, DDAH2, DBNDD2, CA4,
CSN1S2BP, KAT5, BCO1, MRPL13, DPY19L2P1, L3HYPDH, RTRAF, HNRNPUL1, FIMP1, FGD4, GRIN1, GPR158, CTBP2, ALOX5AP, KLC2, LETM2, MIR4656, CAMK2N1, BDKRB2, GTF2H2B, CDK5RAP2, FAM225A, EPS8L3, RTL8A, EPN3,
MIR433, DLEU7, DCLRE1C, CA13, ABCA7, FLJ44635, LOC100131564, MAPRE1, FAM227B, RIGI, LAYN, MYO7A, DYDC1, FNDC8, CCDC117, EFHD2, MINK1, ATR, DOLPP1, LINC03040, KCNS1, CTAGE7P, MIR4423, EIF3E, LPIN2,
STUM, C7, ERMARD, ACTR10, FAM53B, CHAF1B, ENY2, IL21R, ITM2C, ARSK, MIR1282, LOC100289673, HSF5, CRIP2, CGB2, MAFG-AS1, MRFAP1, DDX42, CHMP3, MUSK, NECAB1, FAM227A, CEP55, CTSA, DNAAF9,
COG5, FAT2, ODAD1, GLE1, NUDT16L2P, ATPAF1, INPPL1, MIR3609, AMN1, MIR3648-1, ACIN1, LILRA4, NGDN, DOCK1, AP5Z1, GCSAM, GDE1, CDKL4, KIAA1586, HAUS7, GDF15, H1-10-AS1, AP2M1, NOS3, LMAN1,
MMP28, DEFB104B, GABBR2, IQCC, MIR4657, MIR1182, AFG3L2, LINC00235, METTL5, FUT9, LOC100130673, LGALS3, ALKBH2, LYPD5, MIR656, LRCH4, CCDC85C, LOC731424, MIR548AD, BEX2, MLLT3, IL34, HYAL2, CPAMD8, INPP5B,
GIMAP8, CPA3, CTU1, GGA2, ITLN2, NPPC, MBTPS1, AP4S1, LOC100506497, MIR142, CDC123, CDK9, ITGAL, CD109, MIR31, GJB4, DMRTC1, FBXO32, FAM13A, MIR4251, DDX27, GLOD4, CDK19, AGFG2, JMJD7-PLA2G4B,
CACNB1, GALNTL6, GAS2L3, COMMD6, MYLK3, CYP4F24P, CENPI, ARAP1, FAM180B, NOTUM, DUSP13B, ISOC2, MIR1286, ADGRF1, CEACAM1, LPP, HMGA1P7, ECE1, CKLF-CMTM1, LUZP2, CASP3, FMR1, LMO3, COL9A2, MOCS3,
DIPK2B, LOC285626, ATP6V1C1, ACOT11, DMTN, ADAMTS1, ADGRF3, GPR27, INTS8, AMACR, ARPC1B, INSRR, HEPHL1, DPF3, GPR68, KAT14, ERCC2, COMMD3, LOC100128573, IL17D, CELA3A, CCDC63, LAP3, CALB2, DDAH1,
MIR4763, CA5B, CCDC102B, B3GALT5, FOXO3, H4C16, ANXA7, MIR1224, HEY1, MIR550A1, METTL17, DMAC2L, MIR3918, CALM3, LTAP1, MEPE, ANXA2P2, EEF1A2, FANK1, HNRNPAB, BEX1, CREBRF, C4orf36, ACAD10, FAM149A,
C8orf48, BICRAL, FMC1, ELP2, MMP10, GNG11, NCR1, CDRT15P1, IL6, ARHGEF11, NONO, FPGS, NIP7, MIR9-1, GALK1, CHRNA1, KRT17, C18orf54, HSPB1, MED24, CA5A, LINC00161, ARFGEF3, FAM24B-CUZD1, ERGIC3,
MIR1197, BLZF1, DTX2, CHRND, SLC75A1, CMTM3, EHD1, AKAP10, PRORP, GGACT, CHRM4, MIR10A, EEF2, IFNL2, FAM117A, MIR3198-2, MIR4417, CHTOP, DCAF11, EFHC1, BTBD9, JAK3, MAST2, NKIRAS2, AKAP6,
NT5DC2, LIMS1, MOCS2, FAH, ACADS, ENPEP, BATF, JAK2, DPYD, FRY, CUX1, ANPEP, INHA, APEX2, LOC100506713, GIT1, CCDC110, CNNM3, MYG1, MEF2B, C10orf71, FAM111B, MIR608, MIR3687-1, GMPPB,
AAR2, EIF3I, HMGCLL1, IKZF3, CCR8, DHX57, ELP5, IER5L, MIR326, ATP6V1B2, CREB3, HERC5, H3-3B, FN3K, HMBS, ADAT1, PLPPR2, DANCR, MIR550B1, NUAK1, ADAMTS4, ATP5MC3, CMKLR2, IRGQ, CYB561A3,
KIF16B, C16orf82, LOC389906, ATPAF2, KCNH6, LOC100192426, MIR4281, LINC00474, APIP, CBFA2T3, LHX1, DPP6, LOC100507634, BSPRY, EXOC8, DEFB103B, FBXO38, DDX60, HIP1, CDRT15P3, KRT12, HDLBP, CATSPERE, BHLHE23, MIR4799,
GABARAP, CRYZ, CXCL14, NUBP2, KLHDC3, LEMD2, HNRNPH3, CCKAR, DCUN1D3, C1orf74, G6PC3, NOX5, APP, LRRN4, DNAAF3, CLK1, CLEC16A, ACTR2, CNTNAP2, GSK3B, MYLK, KRAS, MIR3615, ADAM19, E2F5,
DPY30, IPO4, MARCHF11, NEXN, ANKRD36BP2, KRTAP19-4, DPH3, ARF3, BABAM2, EIF2S2, MYL6B, CALD1, ID2, ACSBG2, HAUS6, GPR108, CARHSP1, CCDC162P, LHX2, LOC100499484, HSPB3, BICDL2, MARCHF10, LRCH3, CALML4,
JADE3, LCN12, MICOS10-NBL1, NOSIP, FLYWCH2, KCNJ8, GLYR1, F5, BIRC6, MTERF2, IRF4, FAF1, CHPF, NAA15, ASH1L, MIR3191, NOG, LINC00652, DHX9, MIR192, MIR3689D2, APBB3, ACVR2A, C21orf58, KREMEN1,
ATXN2, MYD88, NAALAD2, FRAT1, MB, AGPAT5, NPM1, LINC00304, COL21A1, KIR2DL1, FLI1, FBXW2, HERC4, NCK2, CENPN, NOP16, MAT2A, FBXO42, MIR2467, IL4I1, USF3, NLRC5, EMG1, FOCAD, FLJ25758,
LOC100129046, GPD1, ANLN, IGFBP5, C14orf132, ACVR1B, HMG20A, LYRM7, ALDH1B1, ABCA6, HSD17B6, COMMD8, MICOS10, MIIP, CETN4P, EEF1B2, IFT20, ARFIP2, LOC339807, CXXC1P1, NRAS, MPPE1, HHIPL2, HES5, MAPT,
C8orf82, HDAC10, C1orf162, GPC2, HMMR, KIAA0753, FAM81B, LARP1B, BNIP3, ATXN2L, MARCHF3, TIMCC, MNX1, ANKRD37, LYRM9, HCLS1, EXPH5, FARP2, ECM2, CRAMP1, IBA57, ABCC3, NINL, INSYN2A, CFAP92,
MTRNR2L4, PCOTH, MKNK1, GPRIN1, BEND2, MIR4488, UTP25, IFT74, FAXC, MIR1324, NLRP4, FBXL18, C11orf68, MYCBPAP, DHX33, DELE1, MTFMT, CD44, ETV1, MAB21L4, CHRNB4, VCF1, MIR941-1, EPHA8, ALDH1L2,
FICD, NEU4, ARMCX1, MCTP1, LRP10, EEFSEC, IKBKE, NOL12, NELFCD, MRPS24, ACSS3, MIR612, EXOC7, GNAI3, LEPROT, GALNT15, CBLB, LAPTM5, LIPT2, COXFA4L2, MIR510, IL4R, DLX1, MEPCE, GTSE1,
EDNRA, GAPDH, AKTIP, HOXD1, INTU, MRM2, MIR20A, ENTPD1, DAOA-AS1, HCN2, ATG13, IL1RAP, MIR1204, HPCAL1, LOXL1, GRAMD2B, MED20, SNHG28, GCH1, MSMB, C3, MIR1972-1, MED10, LINC02914, MIR3165,
CDYL2, APOBEC3H, BBS10, ADAMTS15, ACVR1C, VMA22, LSM5, BCL2L1, NKX3-2, HBA2, ACSL4, FUT1, MAGEA12, B4GALT1, C18ORF21, BRPF3, CHRNA7, LINC02913, CDC37, MPZ, FAM81A, DUSP10, BRD8, LINC00052, MEIG1,
FEM1B, IER3, MIR3155B, GABARAPL2, CLMB, FRZB, LUZP4, COLEC12, DIAPH2, MYH14, H2BC14, KRTAP1-3, AFAP1, FKBP5, DONSON, FGFR3, EIF5A2, LINC00221, CDC42EP5, ATXN7L1, CPE, CLUL1, AMOT, DPM3, AMZ2P1,
IGSF23, INSIG1, EPGN, NAGK, MIPOL1, MROH6, HEXA, NKPD1, FAS-AS1, KIAA0408, BCRP2, CASP4, CYP26C1, CXCR4, C11orf16, CPLANE1, GNG5, ATAD2, WASHC2A, LOC644838, APOBEC3D, METTL9, ADRB1, GGCT, CNPPD1,
LOC100506895, SLC61A1, LMNB2, C11orf42, DNAAF19, GCLC, ANKRD26P1, CRTC3, NPAP1, MIR184, DISC1, ABL2, AMMECR1L, KIF7, ARL14, LUZP6, CAPRIN2, ERGIC2, LRIF1, E2F2, GANC, NAV3, LIN28A, NOL7, LOC100288911,
BMF, KRT19, H1-5, BET1, KIF2B, LOC284395, CCDC14, INO80E, ARAP2, KIF6, RETREG3, FDX2, DENND2D, BRD3OS, IQSEC2, KARS1, CFAP221, ESPNL, KIF15, KCTD15, MIR541, CBY1, MIR4329, EIF4E2, ARPC2,
MSGN1, ARNT2, LTB, BLK, IFIT2, AHNAK2, MYBPC2, LINC00313, ABCC12, C1QTNF6, GNAI1, DDX49, BRD1, GARIN5A, BRWD1-AS1, FILIP1L, FOXM1, ELOVL6, DYNLRB1, CUL2, MIR648, AZI2, CPSF4L, DHTKD1, DNASE1L1,
EDA, GALE, CSTB, DNM1P46, NIPSNAP3B, LDHB, CDC5L, LOC100505622, INSL6, DDTL, CALN1, DTWD1, HSPE1, DOCK4, CPZ, ARL4C, TAFA3, LRP1, AKIP1, GEMIN4, MEIOC, FBXO22, FBXO22-AS1, LDHC, MIR1244-3, FER1L6-AS1,
LPCAT1, EPS8, BACC1, LMO2, ACTR5, GBP5, KIF17, GSDME, LOC339803, LGALS7, MAP3K21, EARS2, MTPN, MBLAC1, H2BC15, COA1, LAMTOR3, LCN6, MVK, IL33R, FUT3, CCAR2, GRXCR1, CHAF1A, LRIG3,
LINC01011, CCDC3, MIR4440, MIR130A, NT5C3A, GUCA1B, AIPL1, MAML3, MIR659, EMC10, ADGRF2P, COA7, NAB2, GTF3C5, MIR125B1, LSM1, GNG2, MIR302C, EEF1E1, IER2, FAP, MRAS, EPHX1, DYNC2H1, FOXB1,
NPLOC4, ACLY, CCAR1, IRGC, MIR380, MIR154, APCDD1, ITGA7, MPRIP, CATSPERD, CECR7, LINC00487, FAM174C, ITIH3, MIR23A, MIR4285, LOC100507651, MAMLD1, CCDC47, MED14, MBD3, MTHFD1, MAGEA2, SLEAR, FOXJ1,
CYCSP52, KRT5, BOK, DUSP15, GTF2IRD1, NNMT, CCDC28B, CEP20, GABRB2, GALNT13, MRPL54, HADH, MIR4710, CHRAC1, ISCA1, COX19, MRPL42, HRH1, ACTL7A, MS4A14, IDH3G, CD274, MYOD1, FLJ16779, ASXL2,
AVPR1B, LINS1, LYSMD3, GATAD2A, ACY3, NQO2, MSX2, ALOX12P2, GPRASP1, MAGEA6, NOP14, IKZF4, MIR4725, ITGB1BP2, MAPK10, EIF3CL, HPDL, DNAAF8, ALKBH8, NSUN2, FKBP1A-SDCBP2, KLF7, MSTO1, LOC283335, AOC3,
PLAAT5, FBXL14, MRPL48, ZBED8L, EFCAB3, ERI1, KANK3, FOXA1, KRT18, BZW1, GOLGA4, MIR429, C5orf47, ETNK1, MRGBP, KEL, MIR1208, DPYSL2, MIR449A, GPN1, KISS1R, ECM1, NRF1, FAM151B, CYBA,
MGAT4A, HNMT, MST1, DLEU2L, NRP2, DNAJB4, INO80B-WBP1, IPCEF1, CHRM1, LRRC3, BST2, H3C14, DNASE1L3, LGI2, CTNS, EPB41L3, LURAP1L, MYORG, ALCAM, DHRS3, GRIN2D, KCNQ1OT1, HHIPL1, MCM3, AMIGO1,
FOXN4, C1S, DZIP3, KRIT1, MIR133A2, EBPL, NMB, LOC100507557, GPR152, HELQ, MBTD1, C4orf51, CLCNKB, CST7, DGKQ, FAAH2, EDEM3, NHSL1-AS1, MAPKBP1, HSDL2, ATG9A, ERGIC1, EFHD1, MIR202, KCNMB4,
LIMK2, CSDE1, ERAP2, CCNYL1, MIR2682, C1orf94, CYP1B1, HOXB8, CDCP1, LATS2, LIG4, CD48, ID1, KIF2A, BPIFB4, ACP2, NFATC4, ESPNP, FUZ, MX2, CLDN4, BLOC1S6, CLDN3, DHRSX, CD79A,
NUDT14, KCNJ16, FAM226B, LOC285629, ARSB, BBS12, NCSTN, MATN4, KIF3A, EIF4A3, FAM89A, MSRB2, MAF, HECTD4, ANO6, CFAP58, COX7B, APLN, GUCA2A, ARHGEF16, CCL23, ADSS1, F13B, LOC100129361, COX7B2,
APOL5, LOC441242, MIR3663, GPT, CRACR2A, GARRE1, INHBB, BTK, DOCK11, METTL16, MCTS1, FAAP20, LOC100506801, AP1S3, GPLD1, BAGE2, INPP5D, IGHMBP2, LRP11, NHLH1, BCL6B, MIR302D, MIR665, FRYL, LOC143666,
DIAPH3, AP2B1, KTI12, KPNA1, CTU2, EPO, ACKR3, HMGA1, NAF1, BLOC1S3, CRTC1, DSTN, NUCB2, DNAI7, MIR4792, LOC100128682, MPST, CDX2, BANK1, CYP2R1, GPAM, LOC253573, DOK7, HOXA6, EXD3,
CFAP210, ERH, MYL11, FETUB, ATP1A2, PGGHG, LDHD, LOC440461, GBGT1, KPNA5, FAM168B, FAM13C, ANKRD23, LRRC23, MIR2110, DRC4, GTPBP6, MIR4784, HOXA10-HOXA9, NPM2, FERMT3, MIR124-2, MARK4, KIAA0513, AOX2P,
NIF3L1, MIR27A, NOL8, HEYL, B4GALT4, INAVA, LSM11, LDB1, IL18, M6PR, LRRFIP2, GNPNAT1, ARID3C, ARHGAP27, NLRP1, CDKN1C, GLRX3, DCDC1, MIR22, LMX1B, EI24, MAP10, GLA, MYCBP2, BOLA3,
DQX1, KLK1, LAMA2, MXRA8, AHSG, DDX50, NAPB, LINC01621, CYP20A1, MIR4698, NUDCD1, CCDC51, ASGR2, DOCK8, ACTBL2, MOCOS, MIER3, DALRD3, ABCF1, DUT, MIR30A, DOCK7, ANKHD1, NUCKS1, ACTR3,
RADX, C5orf46, EGLN3, ARMC12, DGKZ, NRXN3, MYRF-AS1, CDKN1B, MIER1, MME, MTF2, WASHC2C, MZT1, KLC4, CEP43, FXYD3, MIR371B, MIR4715, MIR3613, MTG2, GOLGA5, ADD2, MGRN1, CHAT, KITLG

Link: http://www.ncbi.nlm.nih.gov/gene/4609
